clathrin-sculpted gamma-aminobutyric acid transport vesicle membrane (GO:0061202)
Homo sapiens, miEAA, GO Annotations indirect mature

microRNAs (118):
- hsa-miR-3609
- hsa-miR-4500
- hsa-miR-92a-3p
- hsa-miR-202-3p
- hsa-miR-4436b-5p
- hsa-miR-15a-5p
- hsa-miR-205-5p
- hsa-miR-7853-5p
- hsa-miR-98-5p
- hsa-miR-4307
- hsa-miR-148b-3p
- hsa-miR-106b-5p
- hsa-miR-7-5p
- hsa-miR-33a-5p
- hsa-miR-4524b-5p
- hsa-miR-1914-5p
- hsa-miR-6734-3p
- hsa-miR-6838-5p
- hsa-miR-130b-5p
- hsa-miR-580-3p
- hsa-miR-625-3p
- hsa-miR-20a-5p
- hsa-miR-301a-3p
- hsa-miR-25-3p
- hsa-miR-365a-3p
- hsa-miR-10a-5p
- hsa-miR-106a-5p
- hsa-miR-615-3p
- hsa-miR-4295
- hsa-miR-424-5p
- hsa-miR-4796-3p
- hsa-miR-6074
- hsa-let-7i-5p
- hsa-miR-4458
- hsa-miR-26b-5p
- hsa-miR-8485
- hsa-let-7a-5p
- hsa-miR-335-5p
- hsa-miR-93-3p
- hsa-miR-3666
- hsa-miR-6868-3p
- hsa-miR-6739-5p
- hsa-miR-130b-3p
- hsa-miR-365b-3p
- hsa-miR-5089-3p
- hsa-miR-149-5p
- hsa-miR-6826-3p
- hsa-miR-6077
- hsa-let-7f-5p
- hsa-miR-503-5p
- hsa-miR-340-5p
- hsa-miR-711
- hsa-miR-105-5p
- hsa-miR-5590-3p
- hsa-miR-324-3p
- hsa-miR-23b-3p
- hsa-miR-130a-3p
- hsa-miR-526b-3p
- hsa-let-7e-5p
- hsa-miR-7162-3p
- hsa-miR-320a-3p
- hsa-miR-16-5p
- hsa-miR-31-5p
- hsa-miR-4524b-3p
- hsa-miR-9500
- hsa-miR-195-5p
- hsa-let-7c-5p
- hsa-miR-32-3p
- hsa-miR-93-5p
- hsa-miR-802
- hsa-miR-454-3p
- hsa-miR-1297
- hsa-miR-20b-5p
- hsa-let-7d-5p
- hsa-miR-338-5p
- hsa-miR-4272
- hsa-miR-3671
- hsa-miR-4699-3p
- hsa-miR-5697
- hsa-miR-548ah-5p
- hsa-miR-3667-3p
- hsa-let-7g-5p
- hsa-miR-8064
- hsa-miR-6801-3p
- hsa-miR-3692-3p
- hsa-miR-646
- hsa-miR-3064-3p
- hsa-miR-26a-5p
- hsa-miR-877-5p
- hsa-miR-151a-5p
- hsa-miR-106a-3p
- hsa-miR-4465
- hsa-miR-5683
- hsa-miR-519d-3p
- hsa-miR-6509-3p
- hsa-miR-142-5p
- hsa-miR-519c-3p
- hsa-miR-206
- hsa-miR-4524a-5p
- hsa-miR-4678
- hsa-miR-331-3p
- hsa-miR-15b-5p
- hsa-miR-587
- hsa-miR-519b-3p
- hsa-miR-6733-5p
- hsa-miR-6509-5p
- hsa-miR-448
- hsa-miR-34a-5p
- hsa-let-7b-5p
- hsa-miR-519a-3p
- hsa-miR-301b-3p
- hsa-miR-17-5p
- hsa-miR-3153
- hsa-miR-33a-3p
- hsa-miR-6783-5p
- hsa-miR-6810-3p
- hsa-miR-607
- hsa-miR-497-5p
